# aromatase inhibitor pathway

Organism: Rattus norvegicus
Source: Rat Genome Database Pathway Ontology annotations
Evidence codes: ISO sequence orthology

Aromatase inhibitors block the last step of estrogen biosynthesis. They can be classified into first-, second- and third-generation drugs. Depending on whether they inactivate the aromatase complex irreversibly or reversibly, they can be further subdivided into type I and II, respectively. Currently, third generation drugs are being used.

Genes annotated directly (1):
- Cyp19a1 (cytochrome P450, family 19, subfamily a, polypeptide 1): ISO PMID:18695261

Identifier: PW:0000836
Parent terms: is a anti-estrogen drug pathway
